# SEMEN

Organism: Homo sapiens
Source: Enrichr library TISSUES Curated 2025
Set type: genes or proteins expressed in a tissue or cell type
Resource: https://tissues.jensenlab.org/Search

Genes (28):
AKAP3, AKAP4, ATP1B1, CCIN, CD46, CD84, DNAI1, EXO1, IZUMO4, LTF, MSMB, ODF1, OR7A10, OR7A5, PAEP, PPP6R3, PRM2, PRSS8, PTGDS, RLN2, SPACA3, SPATA6, SPINK2, SPOCK1, USPL1,
WARS1, WFDC2, XPA
